Organism: Homo sapiens
Source: CellMarker 2.0
Tissue: Skin
Condition: Melanoma

Marker genes (3):
- CD4 (CD4 molecule): experiment (PMID 34407944)
- ITGAX (integrin subunit alpha X): reported as CD11C; experiment (PMID 34407944)
- CD3: experiment (PMID 34407944)

Cell type: CD4+ T cell, Skin, Melanoma
Cell Ontology: CL:0000624
Papers: Immune checkpoint inhibitors increase T cell immunity during SARS-CoV-2 infection. Science advances 2021 (PMID 34407944)
